Organism: Arabidopsis thaliana
Source: Gene Ontology annotations
Aspect: molecular function
Evidence codes: IBA biological aspect of ancestor

Genes annotated directly (3):
- AT1G23220: enables, IBA
- AT1G52245: enables, IBA
- AT3G16120: enables, IBA

GO term: dynein intermediate chain binding
Binding to an intermediate chain of the dynein complex.
Identifier: GO:0045505
Parent terms: is a protein binding
